Organism: Rattus norvegicus
Source: Gene Ontology annotations
Aspect: biological process
Evidence codes: IBA biological aspect of ancestor; IDA direct assay; IEA electronic annotation; IMP mutant phenotype; IPI physical interaction; ISO sequence orthology; ISS sequence or structural similarity

Genes annotated directly (15):
- Kcnc2 (potassium voltage-gated channel subfamily C member 2): involved in, IDA PMID:10482766; IEA
- Lzts3 (leucine zipper tumor suppressor family member 3): involved in, IPI with Lzts3 PMID:16522626
- Slc22a1 (solute carrier family 22 member 1): involved in, IDA PMID:18361503
- Syp (synaptophysin): involved in, IDA PMID:12181340
- Atl1 (atlastin GTPase 1): involved in, IBA
- Atl3 (atlastin GTPase 3): involved in, IBA
- Mpp2 (MAGUK p55 scaffold protein 2): involved in, IPI with Mpp2 PMID:27756895
- Adcy8 (adenylate cyclase 8): involved in, IMP PMID:11856299
- Slc22a6 (solute carrier family 22 member 6): involved in, IDA PMID:18361503
- Sgtb (small glutamine rich tetratricopeptide repeat co-chaperone beta): involved in, IDA PMID:12878599; IEA
- Arc (activity-regulated cytoskeleton-associated protein): involved in, IDA PMID:29328916
- Nsf (N-ethylmaleimide sensitive factor, vesicle fusing ATPase): involved in, IDA PMID:16795052
- Rbmxl1 (Rbmx like 1): involved in, IDA PMID:19282290
- Sgta (small glutamine rich tetratricopeptide repeat co-chaperone alpha): involved in, IDA PMID:12878599; IEA
- Rnf112 (ring finger protein 112): involved in, IBA

Genes annotated directly: involved in, IEA; ISO (19):
Cep57, Ehd1, Ninj1, Pnpt1, Pxdn, Zbtb1, Bend3, Ehd4, Polq, Mospd2, Pycard, Ripk2, Otol1, Alad, Blm, Rs1, Card11, Ect2, Calhm1

Genes annotated directly: involved in, IEA (51):
- Kcna1 (potassium voltage-gated channel subfamily A member 1)
- Kcna10 (potassium voltage-gated channel subfamily A member 10)
- Kcna2 (potassium voltage-gated channel subfamily A member 2)
- Kcna3 (potassium voltage-gated channel subfamily A member 3)
- Kcna4 (potassium voltage-gated channel subfamily A member 4)
- Kcna5 (potassium voltage-gated channel subfamily A member 5)
- Kcna6 (potassium voltage-gated channel subfamily A member 6)
- Kcna7 (potassium voltage-gated channel subfamily A member 7)
- Kcnb1 (potassium voltage-gated channel subfamily B member 1)
- Kcnb2 (potassium voltage-gated channel subfamily B member 2)
- Kcnc1 (potassium voltage-gated channel subfamily C member 1)
- Kcnc3 (potassium voltage-gated channel subfamily C member 3)
- Kcnc4 (potassium voltage-gated channel subfamily C member 4)
- Kcnd1 (potassium voltage-gated channel subfamily D member 1)
- Kcnd2 (potassium voltage-gated channel subfamily D member 2)
- Kcnd3 (potassium voltage-gated channel subfamily D member 3)
- Kcnf1 (potassium voltage-gated channel modifier subfamily F member 1)
- Kcng1 (potassium voltage-gated channel modifier subfamily G member 1)
- Kcng2 (potassium voltage-gated channel modifier subfamily G member 2)
- Kcng3 (potassium voltage-gated channel modifier subfamily G member 3)
- Kcng4 (potassium voltage-gated channel modifier subfamily G member 4)
- Kcns1 (potassium voltage-gated channel, modifier subfamily S, member 1)
- Kcns2 (potassium voltage-gated channel, modifier subfamily S, member 2)
- Kcns3 (potassium voltage-gated channel, modifier subfamily S, member 3)
- Kcnv1 (potassium voltage-gated channel modifier subfamily V member 1)
- Kcnv2 (potassium voltage-gated channel modifier subfamily V member 2)
- Kctd1 (potassium channel tetramerization domain containing 1)
- Kctd10 (potassium channel tetramerization domain containing 10)
- Kctd11 (potassium channel tetramerization domain containing 11)
- Kctd12 (potassium channel tetramerization domain containing 12)
- Kctd12b (potassium channel tetramerization domain containing 12b)
- Kctd13 (potassium channel tetramerization domain containing 13)
- Kctd14 (potassium channel tetramerization domain containing 14)
- Kctd15 (potassium channel tetramerization domain containing 15)
- Kctd16 (potassium channel tetramerization domain containing 16)
- Kctd17 (potassium channel tetramerization domain containing 17)
- Kctd18 (potassium channel tetramerization domain containing 18)
- Kctd19 (potassium channel tetramerization domain containing 19)
- Kctd2 (potassium channel tetramerization domain containing 2)
- Kctd21 (potassium channel tetramerization domain containing 21)
- Kctd3 (potassium channel tetramerization domain containing 3)
- Kctd4 (potassium channel tetramerization domain containing 4)
- Kctd5 (potassium channel tetramerization domain containing 5)
- Kctd6 (potassium channel tetramerization domain containing 6)
- Kctd7 (potassium channel tetramerization domain containing 7)
- Kctd8 (potassium channel tetramerization domain containing 8)
- Kctd9 (potassium channel tetramerization domain containing 9)
- Prnd (prion like protein doppel)
- Prnp (prion protein)
- Shkbp1 (Sh3kbp1 binding protein 1)
- Tnfaip1 (TNF alpha induced protein 1)

Genes annotated directly: involved in, ISO (26):
- App (amyloid beta precursor protein)
- Basp1 (brain abundant, membrane attached signal protein 1)
- C9 (complement C9)
- Chmp2a (charged multivesicular body protein 2A)
- Cyren (cell cycle regulator of NHEJ)
- Dele1 (DAP3 binding cell death enhancer 1)
- Dnm1 (dynamin 1)
- Fus (Fus RNA binding protein)
- G3bp2 (G3BP stress granule assembly factor 2)
- Glra3 (glycine receptor, alpha 3)
- Gsdmd (gasdermin D)
- Iapp (islet amyloid polypeptide)
- Ikzf4 (IKAROS family zinc finger 4)
- Mapt (microtubule-associated protein tau)
- Micu1 (mitochondrial calcium uptake 1)
- Nacc2 (NACC family member 2)
- Pdcd6ip (programmed cell death 6 interacting protein)
- Peg10 (paternally expressed 10)
- Rhot1 (ras homolog family member T1)
- Ripor2 (RHO family interacting cell polarization regulator 2)
- Samd1 (sterile alpha motif domain containing 1)
- Tmem70 (transmembrane protein 70)
- Tp53bp1 (tumor protein p53 binding protein 1)
- Tspyl5 (TSPY-like 5)
- Ube2m (ubiquitin-conjugating enzyme E2M)
- Zfp746 (zinc finger protein 746)

Genes annotated directly: involved in, ISS; ISO (14):
Aqp11, Comp, Ehd3, Jmjd6, Letm1, Nlrp1a, Nlrp6, Prf1, Rnf135, Spast, Tgm2, Tifa, Tmem120a, Vstm5

Genes annotated directly: acts upstream of or within, ISO (5):
- Als2 (alsin Rho guanine nucleotide exchange factor ALS2)
- Prph2 (peripherin 2)
- Rom1 (retinal outer segment membrane protein 1)
- Ugt1a1 (UDP glucuronosyltransferase family 1 member A1)
- Vwa1 (von Willebrand factor A domain containing 1)

Genes annotated directly: involved in, ISS; IEA; ISO (7):
Bcl10 Card9 Elavl1 Nlrc4 Nlrp3 Trim72 Upb1

Further genes annotated to more specific terms (80):
- Me1 (malic enzyme 1)
- Itpr1 (inositol 1,4,5-trisphosphate receptor, type 1)
- Aldh1a3 (aldehyde dehydrogenase 1 family, member A3)
- P2rx3 (purinergic receptor P2X 3)
- Golga2 (golgin A2)
- Cdadc1 (cytidine and dCMP deaminase domain containing 1)
- Aldoa (aldolase, fructose-bisphosphate A)
- Hcn1 (hyperpolarization-activated cyclic nucleotide-gated potassium channel 1)
- Trpv5 (transient receptor potential cation channel, subfamily V, member 5)
- Trpm4 (transient receptor potential cation channel, subfamily M, member 4)
- Itpr3 (inositol 1,4,5-trisphosphate receptor, type 3)
- Hsd17b10 (hydroxysteroid (17-beta) dehydrogenase 10)
- Gria3 (glutamate ionotropic receptor AMPA type subunit 3)
- Ryr1 (ryanodine receptor 1)
- Cryz (crystallin zeta)
- Acacb (acetyl-CoA carboxylase beta)
- Ssbp1 (single stranded DNA binding protein 1)
- Usp16 (ubiquitin specific peptidase 16)
- Kcnt1 (potassium sodium-activated channel subfamily T member 1)
- Slc1a5 (solute carrier family 1 member 5)
- Trpm3 (transient receptor potential cation channel, subfamily M, member 3)
- Kcnj2 (potassium inwardly-rectifying channel, subfamily J, member 2)
- Hprt1 (hypoxanthine phosphoribosyltransferase 1)
- Kcnj12 (potassium inwardly-rectifying channel, subfamily J, member 12)
- Aqp5 (aquaporin 5)
- Gbp5 (guanylate binding protein 5)
- Gls (glutaminase)
- Shmt1 (serine hydroxymethyltransferase 1)
- Mif (macrophage migration inhibitory factor)
- Acot13 (acyl-CoA thioesterase 13)
- Apip (APAF1 interacting protein)
- Cbr4 (carbonyl reductase 4)
- Trpv6 (transient receptor potential cation channel, subfamily V, member 6)
- Cth (cystathionine gamma-lyase)
- Appl2 (adaptor protein, phosphotyrosine interacting with PH domain and leucine zipper 2)
- Vasp (vasodilator-stimulated phosphoprotein)
- Mcoln1 (mucolipin TRP cation channel 1)
- Mlkl (mixed lineage kinase domain like pseudokinase)
- Aqp4 (aquaporin 4)
- Mat1a (methionine adenosyltransferase 1A)
- Icam5 (intercellular adhesion molecule 5)
- Crtc2 (CREB regulated transcription coactivator 2)
- Tk1 (thymidine kinase 1)
- Kcnn4 (potassium calcium-activated channel subfamily N member 4)
- Pkm (pyruvate kinase M1/2)
- Itln1 (intelectin 1)
- Slc1a2 (solute carrier family 1 member 2)
- Steap4 (STEAP4 metalloreductase)
- Trpa1 (transient receptor potential cation channel, subfamily A, member 1)
- Sycp1 (synaptonemal complex protein 1)
- Shmt2 (serine hydroxymethyltransferase 2)
- Crtc3 (CREB regulated transcription coactivator 3)
- Acaca (acetyl-CoA carboxylase alpha)
- Aldh9a1 (aldehyde dehydrogenase 9 family, member A1)
- Scara5 (scavenger receptor class A, member 5)
- Osbpl2 (oxysterol binding protein-like 2)
- Clybl (citramalyl-CoA lyase)
- Thg1l (tRNA-histidine guanylyltransferase 1-like)
- Aldh1a2 (aldehyde dehydrogenase 1 family, member A2)
- Cby1 (chibby 1, beta catenin antagonist)
- P2rx7 (purinergic receptor P2X 7)
- Aqp10 (aquaporin 10)
- Trpv1 (transient receptor potential cation channel, subfamily V, member 1)
- Evl (Enah/Vasp-like)
- RT1-M3-1 (RT1 class Ib, locus M3, gene 1)
- Sigmar1 (sigma non-opioid intracellular receptor 1)
- Samhd1 (SAM and HD domain containing deoxynucleoside triphosphate triphosphohydrolase 1)
- B2m (beta-2 microglobulin)
- Tdo2 (tryptophan 2,3-dioxygenase)
- Alox5ap (arachidonate 5-lipoxygenase activating protein)
- Aqp2 (aquaporin 2)
- Defa5 (defensin alpha 5)
- Sod2 (superoxide dismutase 2)
- Trpm7 (transient receptor potential cation channel, subfamily M, member 7)
- Mbl1 (mannose binding lectin 1)
- Palb2 (partner and localizer of BRCA2)
- Crtc1 (CREB regulated transcription coactivator 1)
- Pkd2l1 (polycystin 2 like 1, transient receptor potential cation channel)
- Trpm2 (transient receptor potential cation channel, subfamily M, member 2)
- Gnmt (glycine N-methyltransferase)

GO term: protein homooligomerization
The process of creating protein oligomers, compounds composed of a small number, usually between three and ten, of identical component monomers. Oligomers may be formed by the polymerization of a number of monomers or the depolymerization of a large protein polymer.
Identifier: GO:0051260
Synonyms: protein homooligomer assembly; protein homooligomer biosynthesis; protein homooligomer biosynthetic process; protein homooligomer formation
Parent terms: is a protein complex oligomerization
Child terms with annotated genes: protein homotetramerization (67); protein homotrimerization (17)
